# Propanoate metabolism

Organism: Saccharomyces cerevisiae
Source: YeastEnrichr library KEGG 2019
Set type: genes taking part in a curated pathway

Genes (14):
ACC1, ACS1, ACS2, EHD3, ERG10, FOX2, GRE2, HFA1, IRC15, LPD1, LSC1, LSC2, PDH1, UGA1
